# plasma membrane raft distribution

Organism: Sus scrofa
Source: Gene Ontology annotations
Aspect: biological process
Evidence codes: IEA electronic annotation

The process that establishes the spatial arrangement of membrane rafts within a plasma membrane.

Genes annotated directly (1):
- PTPRC (protein tyrosine phosphatase receptor type C): involved in, IEA

Identifier: GO:0044855
Parent terms: is a membrane raft distribution; is a plasma membrane raft localization
